Kinase: PIP5K1B (phosphatidylinositol-4-phosphate 5-kinase type 1 beta)
Species: Homo sapiens
Database: KEA3, ARCHS4.coexp library
Content: genes co-expressed with the kinase across public RNA-seq samples

Co-expressed genes (300):
KEL, TLCD4, SLC13A2, MGAM, DDI2, ACE, APOBEC1, SLC44A4, PTPRH, CLIC2, OR2W3, ABCG2, TUBAL3, URAD, NOX1, RIOK3, VSIG2, HBQ1, VILL, PPM1A, FABP6, MICAL2, NAALADL1, SOWAHA, PRR15L,
UROD, DNAJC6, APOA4, MPP1, CDX1, FCGBP, DMTN, PRAP1, TJP3, ERMAP, ATP10B, TSPAN8, CLDN7, OSBP2, SLC40A1, MALRD1, POF1B, GKN2, ERFE, MINPP1, GPR160, HBD, NCOA4, SLC26A3, KCNK5,
TST, CAT, PLS1, NXPE4, CES2, CYP4F12, MUC13, DMBT1, SLFN14, CLCA4, FABP1, AOC1, CDHR2, ZG16, MUC3A, LPIN2, HNF4A, CPO, ENTPD5, PKLR, TM4SF20, ALAS2, DGAT1, NR3C2, MYZAP,
TMIGD1, GUCA2A, LMO2, AHCYL2, ADTRP, DEFA6, ITLN2, ABO, BLVRB, USP15, NHERF4, REG4, EPB42, CAPN9, ANPEP, KLF3, HEMGN, SULT1A4, COL8A2, IQGAP2, NDNF, CLRN3, CEACAM1, ALDOB, GATA1,
USH1C, C3orf85, NAPSA, CDH17, CEACAM7, NAT8B, NUDT4, RBM38, CDX2, MBNL3, RPL22P5, B3GNT3, FABP2, MYO1A, MFSD2B, BMP2K, LGALS4, MAOA, NT5M, KCNJ13, ABCB10, CEACAM5, SLC22A23, SLC25A37, SPTB,
PRR15, YPEL4, LYPD8, SACK1E, MIR1199, ACSL5, AGR3, PDZD8, EPB41, SDCBP2, NR1I2, SNCA, IGHA1, XPNPEP2, XPO7, PTK2B, EPCAM, KLF1, GPA33, SLC5A9, MEP1B, ANK1, TMEM45B, MALL, SLC15A1,
GUCY2C, MYO1D, MGARP, FUT3, NXPE1, MOGAT2, GUCY1B1, XK, IHH, CREB3L3, MGAT3, DHRS11, FRMD3, CLCA1, KAT2B, SLC6A19, B3GALT5, RHCE, CCDC68, SMIM5, FAM3D, MUC17, SLC4A1, TMEM54, KRT20,
CA7, ATP8B1, ISX, GYPA, CDHR5, AHSP, BAIAP2L2, HHLA2, MTTP, TRAK2, MTMR11, CA1, RFESD, ENPEP, TMEM238L, BPGM, CLDN34, MS4A12, ST6GALNAC1, TRIM58, ACE2, CPEB4, BTNL3, FOXO3, GGT6,
AQP8, MYH14, CD2AP, FHDC1, GYPB, CR1L, MUC2, ITM2C, TRIM15, SLC4A11, HBG1, BTNL8, YOD1, DPEP1, GUCA2B, HNF4G, SLC5A1, VIL1, TDP2, HEPH, ADAMDEC1, FBXO7, HBM, RGS6, NPY6RP,
SEMA4G, ANKRD9, TMCC2, FAM117A, HMBS, TRIM10, GYPE, SLC23A1, HSD11B2, SPINK4, RAPGEF2, MYO15B, CA2, COL4A3, AMN, PIGR, PRKCB, DCAF11, LRRC31, FECH, AFF1, EPS8L3, NFE2, LRRC19, TFRC,
EPOR, GMPR, CAPN8, FGF10, SLC10A2, PHGR1, SELENBP1, GCNT3, OAT, LRRC66, SFTPA1, SERPINB1, RHAG, CA4, SH3BGRL2, UBAC1, TSPO2, PPP1R14D, GMDS, CPOX, SLC9A3, SI, MKRN1, IGHA2, BTK,
STRADB, HBG2, MARCHF8, CDC42EP5, TRIM31, GFI1B, GBA3, MAN2A2, ALAD, SLC7A9, PRDX2, TRIM40, MISP, SELENOP, MEP1A, SPTA1, ENTPD8, TMEM253, TAL1, ADGRG7, SLC39A5, RBP2, CHP2, PKP2, FAXDC2
